GO term: L-amino acid transmembrane transporter activity
Species: Caenorhabditis elegans
Database: Gene Ontology annotations
Description: Enables the transfer of an L-amino acid from one side of a membrane to the other. L-amino acids are the L-enantiomers of amino acids.
Identifier: GO:0015179
Parent terms: is a amino acid transmembrane transporter activity; is a carboxylic acid transmembrane transporter activity
Child terms with annotated genes: L-ornithine transmembrane transporter activity (1); L-glutamate transmembrane transporter activity (12); L-aspartate transmembrane transporter activity (3); L-cystine transmembrane transporter activity (1); L-lysine transmembrane transporter activity (2); L-cysteine transmembrane transporter activity (1); L-amino acid efflux transmembrane transporter activity (1); L-arginine transmembrane transporter activity (3)
Aspect: molecular function
Evidence codes: IBA biological aspect of ancestor; IDA direct assay; IEA electronic annotation; ISS sequence or structural similarity

Genes annotated directly (4):
- aat-1 (Large neutral amino acids transporter small subunit 1): contributes to, IDA PMID:14668347
- atgp-2 (Glycosyl hydrolase family 13 catalytic domain-containing protein): contributes to, IDA PMID:14668347
- ctns-1 (Cystinosin homolog): enables, IEA
- slc-36.4 (Amino acid transporter transmembrane domain-containing protein): enables, ISS; IBA

Genes annotated directly: enables, IBA (18):
aat-2 aat-3 aat-4 aat-5 aat-6 aat-7 aat-8 aat-9 F13H10.3 skat-1 slc-36.1 slc-36.2 slc-36.3 slc-36.5 snf-1 snf-12 snf-6 Y51F10.4

Further genes annotated to more specific terms (17):
mfsd-12 slc-25A29 slc-25A18.2 K02F3.2 glt-1 vglu-2 glt-5 glt-4 slc-25A18.1 T10F2.2 eat-4 glt-6 laat-1 glt-7 F23F1.6 vglu-3 glt-3
